Organism: Rattus norvegicus
Source: Gene Ontology annotations
Aspect: molecular function
Evidence codes: ISO sequence orthology

Genes annotated directly (3):
- Cyp3a2 (cytochrome P450, family 3, subfamily a, polypeptide 2): enables, ISO
- Cyp2d4 (cytochrome P450, family 2, subfamily d, polypeptide 4): enables, ISO
- Cyp2b3 (cytochrome P450, family 2, subfamily b, polypeptide 3): enables, ISO

GO term: anandamide 8,9 epoxidase activity
Catalysis of the reaction: N-(5Z,8Z,11Z,14Z-eicosatetraenoyl)-ethanolamine + O2 + reduced [NADPH--hemoprotein reductase] = H+ + H2O + N-(8,9-epoxy-5Z,11Z,14Z-eicosatrienoyl)-ethanolamine + oxidized [NADPH--hemoprotein reductase].
Identifier: GO:0062187
Parent terms: is a anandamide epoxidase activity
